Organism: Homo sapiens
Source: miEAA, miRPathDB GO Biological process mature

microRNAs (6):
hsa-miR-150-3p, hsa-miR-15a-5p, hsa-miR-198, hsa-miR-199a-5p, hsa-miR-200a-3p, hsa-miR-200b-3p

microRNA set: positive regulation of transforming growth factor beta production
